Relations of Homo sapiens ABCC8 in MSigDB transcription factor motif sets, through Pathway Commons

ABCC8 has its expression controlled by ZBTB14.